# regulation of chromosome organization

Organism: Candida tropicalis MYA-3404
Source: Gene Ontology annotations
Aspect: biological process
Evidence codes: IEA electronic annotation

Any process that modulates the frequency, rate or extent of a process involved in the formation, arrangement of constituent parts, or disassembly of a chromosome.

Genes annotated directly (1):
- CTRG_00755 (C48 family peptidase): acts upstream of or within, IEA

Further genes annotated to more specific terms (11):
BUB2, CTRG_00743, SGO1, ESP1, MMS21, CTRG_05256, MAD2, CTRG_03964, CTRG_02816, CDC23, MPS1

Identifier: GO:0033044
Synonyms: regulation of chromosome organisation
Parent terms: is a regulation of organelle organization
Regulates: regulates chromosome organization
Child terms with annotated genes: regulation of sister chromatid cohesion (1); regulation of sister chromatid segregation (11); negative regulation of chromosome organization (5); positive regulation of chromosome organization (1)
